# Abnormal neutrophil morphology

Organism: Homo sapiens
Source: Human Phenotype Ontology gene annotations

An abnormal form or size of neutrophils.

Genes with this phenotype in their diseases (2):
- CXCR4 (C-X-C motif chemokine receptor 4): WHIM syndrome (ORPHA:51636, very frequent)
- RPS14 (ribosomal protein S14): Myelodysplastic syndrome associated with isolated del(5q) chromosome abnormality (ORPHA:86841, occasional)

Further genes annotated to more specific terms (253):
AGA, MVK, ADA2, OTULIN, FTCD, IRAK4, MTR, HEATR3, RAB27A, AMOTL1, RPL26, SLC35C1, TAFAZZIN, CARS1, RPS26, IGHM, FIBP, TERT, STAT3, DBR1, PRF1, TICAM1, GATA2, CD40LG, NRAS,
RUNX1, RPL11, COG4, TCF3, TMEM147, RPS15A, CLPB, RAG1, TLR8, TBK1, PGM3, TFRC, SF3B1, CASP10, G6PC3, DNAJC21, FASLG, STK4, RFXANK, BLNK, UNC93B1, NDUFA6, LRRC8A, GFI1, PTPN6,
TCN2, TONSL, ASXL1, IKBKG, ELANE, AARS1, DCLRE1C, MPLKIP, PCCA, RPL9, MMAA, SLC30A7, ICOS, ACP5, CBL, LBR, PIK3CG, MTRR, FCGR3B, CUBN, MYD88, AMN, RMRP, VPS33A, GTF2E2,
RBSN, GATA1, WDR1, RPL27, AK2, FANCD2, EPG5, BCOR, RFXAP, RPL35A, IL7R, UBE2A, LMBRD1, PNP, SCO2, SASH3, FBXW7, ERCC3, CD79B, ABCD4, STAT1, UGGT1, VPS13B, VPS45, FH,
TPP2, AP3B1, RARA, RELB, RPL35, CD79A, GINS3, RPL31, TLR3, RPL5, PRKAR1A, TERC, SLC19A1, TET2, RPL15, RPL17, STXBP2, STX11, ETV6, GALE, RPS10, ZBTB16, RNF113A, BTK, PACS2,
NUMA1, TINF2, FANCA, RPS24, FNIP1, SLC37A4, FANCG, IL6ST, RPS29, FAS, CXCR2, SRP54, EIF2AK3, FANCE, LRBA, MDM4, JAGN1, PCCB, ZNFX1, SAMD9L, RECQL4, IARS2, MMUT, SAMD9, IGLL1,
FMO3, MTHFD1, RPS27, XIAP, ATRX, TDP2, HAX1, SMARCAL1, ANAPC1, SMARCD2, IL1RN, KIT, FANCI, IFNG, SBDS, FOXP3, RPS28, LAMTOR2, NCAPG2, ITCH, HSCB, CSF3R, FBXL4, TFR2, SPI1,
IRF2BP2, SRSF2, GINS1, NABP1, SRP19, CTLA4, FIP1L1, DIAPH1, PIK3R1, TRAF3, THPO, MECOM, IL36RN, RPL18, CAMK2B, SFXN4, ERCC2, MYSM1, RPS19, NPM1, MPO, TCIRG1, SLC35A1, CD40, MEFV,
CRELD1, SH2D1A, FAAP100, GTF2H5, SLC46A1, TARS1, RAG2, COPZ1, AP3D1, MMACHC, PPIL1, MMAB, IRF8, MYH9, WAS, RPL8, EXOC3L2, HTRA2, MSN, ICOSLG, PRDX1, ARPC5, CDC40, PIK3CD, MAD2L2,
GSS, LYST, RFX5, EFL1, TSR2, C1GALT1C1, SEC61A1, USB1, STAT5B, RC3H1, SRP68, DOCK11, FDX2, PTCRA, RPS17, FANCC, PML, CIITA, TBL1XR1, STAT4, RPS7, RAC2, UNC13D, RPS20, TRAC,
CEBPE, NBAS, FUT8

Identifier: HP:0011992
Synonyms: Abnormality of neutrophil morphology
Parent terms: is a Abnormality of neutrophils
Child terms with annotated genes: Hypersegmentation of neutrophil nuclei (6); Neutrophil inclusion bodies (1); Hyposegmentation of neutrophil nuclei (6); Abnormal total neutrophil count (245); Absent neutrophil specific granules (2); Giant neutrophil granules (1); Increased neutrophil mitochondria (1); Increased neutrophil ribosomes (1); Diminished neutrophil myeloperoxidase activity (1)
